# response to histamine (GO:0034776)

Organism: Mus musculus
Source: miEAA, GO Annotations indirect mature

microRNAs (3):
mmu-miR-124-3p, mmu-let-7d-5p, mmu-miR-324-3p
